mmse
Homo sapiens, Harmonizome dataset GeneRIF Biological Term Annotations

Set type: biological term
Association: gene-biological term associations from literature-supported statements describing functions of genes
Measurement: association by literature curation

Genes (11):
- CD40LG (CD40 ligand)
- CRP (C-reactive protein)
- SNCA (synuclein alpha)
- ADAM10 (ADAM metallopeptidase domain 10)
- CCR2 (C-C motif chemokine receptor 2)
- CD40 (CD40 molecule)
- HTR4 (5-hydroxytryptamine receptor 4)
- BCHE (butyrylcholinesterase)
- TREM2 (triggering receptor expressed on myeloid cells 2)
- APOE (apolipoprotein E)
- APP (amyloid beta precursor protein)
